NEURON PROJECTION
Homo sapiens, Enrichr library COMPARTMENTS Curated 2025

Set type: proteins located in a subcellular compartment
Resource: https://compartments.jensenlab.org/Search

Genes (836):
AAK1, ABCA4, ABI2, ABI3, ABITRAM, ABL1, ACAD9, ACADM, ACOD1, ACTBL2, ACTG1, ACTL9, ACTN2, ADAM22, ADCY2, ADCY8, ADCYAP1, ADGRB1, ADGRL1, ADGRL3, ADGRV1, ADORA1, ADORA3, AKAP5, ALCAM,
ALDH1A1, ALPK3, ALS2, AMIGO1, ANG, ANK1, ANK2, ANK3, ANKRD24, ANKRD27, ANKS1A, ANKS1B, AP3D1, APBA1, APBA2, APBA3, APBB1, APBB2, APOD, APOE, APP, ARC, ARF4, ARFGEF2, ARHGAP44,
ARHGEF15, ARHGEF7, ARL3, ATCAY, ATF4, ATOH7, ATP13A2, ATP1A3, ATP1A4, ATP2B3, ATP2B4, ATP7A, ATXN10, AUTS2, AVIL, AZIN2, BAG2, BASP1, BBS2, BBS7, BDNF, BIN1, BNIP3, BOC, BRINP1,
BRINP2, BRINP3, BRSK1, BRSK2, BSG, BSN, C4A, CABP4, CADM1, CALB1, CALB2, CALCR, CAMK2A, CAMK2B, CAMK2D, CAMK2G, CAPN2, CCR2, CCSAP, CD200, CD2AP, CDC14A, CDC42, CDH13, CDH2,
CDH23, CDH8, CDHR3, CDK5, CDK5R1, CDK5R2, CDKL5, CEACAM16, CEP250, CEP290, CETN1, CFAP410, CHRFAM7A, CHRM1, CHRM2, CHRM3, CHRM4, CHRM5, CHRNA1, CHRNA10, CHRNA2, CHRNA3, CHRNA4, CHRNA5, CHRNA6,
CHRNA9, CHRNB1, CHRNB2, CHRNB3, CHRNB4, CHRND, CHRNE, CHRNG, CIB1, CIB2, CLASP1, CLASP2, CLDN11, CLN3, CLU, CMKLR2, CNGA1, CNGB1, CNGB3, CNIH2, CNIH3, CNTF, CNTN1, CNTN2, CNTN4,
CNTN5, CNTN6, CNTNAP1, CNTNAP2, COBL, COMT, COPA, CORIN, CPAMD8, CPEB1, CPEB2, CPEB3, CPEB4, CPLX1, CPLX2, CPLX3, CPLX4, CPNE6, CPT1C, CRHBP, CRHR1, CRHR2, CRIPT, CTNNA2, CTTNBP2,
CX3CR1, CXADR, CYFIP1, CYFIP2, CYP46A1, DAB2IP, DAGLA, DBN1, DCC, DCDC2, DCTN1, DCX, DGKI, DHRS3, DHX34, DHX36, DIP2A, DIP2B, DLG1, DMD, DNER, DNM2, DNM3, DOCK10, DOCK4,
DOCK7, DPYSL3, DRD1, DRD2, DRD4, DSCAM, DSCAML1, DST, DTNBP1, DVL1, DYRK1A, EIF4EBP2, ELAVL4, ELFN1, ELOVL5, EMB, EPB41L3, EPHA10, EPHA3, EPHA4, EPHA5, EPHA6, EPHA7, EPHA8, EPHB1,
EPHB2, EPHB3, EPHB6, EPS8, EPS8L2, ERC2, ERMN, ESPN, ESPNL, EXOC4, FAM107A, FAM161A, FARP1, FBXO7, FBXW11, FCGR2B, FCHSD2, FEZ2, FGF13, FKBP15, FKBP4, FLRT1, FLRT3, FMR1, FRMD7,
FRMPD4, FSCN1, FSCN3, FXR1, FXR2, FYCO1, FYN, FZD4, GABRA1, GABRA2, GABRA3, GABRA4, GABRA5, GABRA6, GABRB1, GABRB2, GABRB3, GABRD, GABRE, GABRG1, GABRG2, GABRG3, GABRP, GABRQ, GABRR1,
GABRR2, GABRR3, GARS1, GCH1, GCHFR, GHRH, GHRL, GHSR, GIGYF2, GIPC1, GIT1, GLRA1, GLRA2, GLRA3, GLRB, GNA11, GNA12, GNAQ, GNAT1, GNAT2, GNAT3, GNB1, GNGT1, GPER1, GPHN,
GPM6A, GPNMB, GPR149, GPR179, GPRIN1, GRIA1, GRIA2, GRIA3, GRIA4, GRID2, GRIK3, GRIN2B, GRIN3A, GRK1, GRK4, GRK7, GRM2, GRM3, GRM5, GRM7, GRXCR1, GRXCR2, GSK3A, GSK3B, GUCA1ANB-GUCA1A,
GUCA1B, GUCA1C, GUCY2D, GUCY2F, HAP1, HCN1, HCN2, HCN3, HCN4, HDAC6, HIP1R, HMCN2, HOMER1, HOMER2, HOMER3, HRH2, HRH3, HRH4, HSP90AA1, HSP90AB1, HTR1A, HTR1B, HTR1D, HTR1E, HTR1F,
HTR2A, HTR2B, HTR2C, HTR3A, HTR3B, HTR3C, HTR3D, HTR3E, HTR4, HTR5A, HTR6, HTR7, IFT122, IFT20, IFT52, IFT57, IGF1R, IGHMBP2, IGSF9, IGSF9B, IL1RAPL1, INPP5A, INPP5B, INPP5J, INPP5K,
INSR, INSRR, IQCB1, IQCJ-SCHIP1, IQGAP1, KCNA1, KCNA2, KCNA3, KCNA4, KCNAB1, KCNAB2, KCNB1, KCNB2, KCNC1, KCNC2, KCNC3, KCNC4, KCND1, KCND2, KCND3, KCNE3, KCNK2, KCNK4, KCNN1, KCNN2,
KCNN3, KCNN4, KCNQ2, KCNQ3, KIAA1549, KIF13B, KIF17, KIF1A, KIF1B, KIF1C, KIF21A, KIF3B, KIF5C, KIRREL3, KLC1, KLHL1, KLHL14, KNCN, KNDC1, KPNA1, KPTN, L1CAM, LAMP5, LCA5, LDLRAP1,
LGALS12, LGI3, LIMK1, LLGL1, LNX1, LOXHD1, LRP2, LRRC7, LRRK2, LRRTM1, LYAR, LZTS1, LZTS3, MACO1, MAGED4, MAGI2, MAP1B, MAP1S, MAP4, MAP6, MAP7, MAP9, MAPK8, MAPK8IP3, MAPRE2,
MAPT, MARK1, MARK2, MARK3, MARK4, MCHR1, MCRS1, MED12, METAP1, METAP2, MICALL2, MKKS, MLPH, MMP12, MORN4, MPP2, MPP3, MPST, MTMR2, MUL1, MYO1D, MYO3A, MYO3B, MYO5A, MYO7A,
MYO9A, MYOC, MYOT, MYPN, NAPEPLD, NAV1, NCDN, NCMAP, NCOA3, NEDD4, NEFH, NEFL, NEFM, NEO1, NEURL1, NEXN, NF1, NFASC, NFIB, NGF, NLGN1, NLGN4X, NMU, NPBWR1, NPBWR2,
NPFF, NPHP1, NPY1R, NPY4R2, NPY5R, NR1D1, NRCAM, NRP1, NRP2, NRSN1, NRSN2, NRXN1, NSF, NSG1, NSG2, NSMF, NTF3, NTF4, NTRK1, NTRK2, NTRK3, NTS, OCRL, OLFM1, OMP,
OPHN1, OPN1LW, OPN1MW3, OPN1SW, OPN3, OPN4, OPRD1, OPRM1, OTX2, P2RY1, PACRG, PACSIN1, PAFAH1B1, PALLD, PARD3, PARK7, PCARE, PCDH15, PCLO, PCSK1, PCSK2, PDE6A, PDE6B, PDE6G, PDE6H,
PDLIM4, PDYN, PDZD7, PENK, PEX6, PGRMC1, PI4K2A, PICK1, PIEZO1, PIEZO2, PINK1, PKN1, PLEKHG5, PLK2, PLPPR1, PLS1, PNKD, PNOC, POC5, POTEE, POTEF, POTEI, POTEJ, PPEF2, PPFIA2,
PPP1R9A, PPP1R9B, PPP2R1A, PPP3CA, PPT1, PRCD, PRG2, PRKAA1, PRKAA2, PRKAR2B, PRKCG, PRKN, PRLHR, PRNP, PROM1, PRPH2, PRRT2, PRSS12, PSEN1, PSMD10, PTCHD1, PTEN, PTGDR2, PTGS1, PTGS2,
PTK2, PTK2B, PTK7, PTPN9, PTPRN, PTPRQ, PTPRS, PTPRU, RAB13, RAB17, RAB27A, RAB39B, RAB3A, RAB5A, RAB8A, RACK1, RAPGEF2, RASGRF1, RBM3, RD3, RDX, RELN, RET, RGS11, RGS12,
RGS14, RGS6, RGS7, RGS7BP, RGS8, RGS9BP, RHOA, RHOC, RHOD, RIC3, RIN3, RIPK2, RIPOR2, RIT2, RNASE1, RNF40, RNF6, RNF7, ROBO1, ROBO2, ROBO3, ROBO4, RORA, RP1L1, RPGR,
RPGRIP1, RPGRIP1L, RPH3A, RPL28, RPS6, RRH, RTN1, RTN3, RTN4, RTN4R, RTN4RL2, SACS, SAMD14, SARM1, SCGN, SCN10A, SCN11A, SCN1B, SCN2A, SCN8A, SCN9A, SCRG1, SEMA3A, SEMA6A, SEPTIN14,
SEPTIN2, SEPTIN4, SETX, SEZ6, SGCE, SH2D3C, SHANK1, SHANK2, SHANK3, SHISA6, SHISA7, SHISA8, SHISA9, SHTN1, SIPA1L1, SIRT2, SKOR1, SLC12A2, SLC12A5, SLC17A6, SLC18A1, SLC18A2, SLC18A3, SLC1A1, SLC1A3,
SLC24A4, SLC2A13, SLC30A3, SLC32A1, SLC38A7, SLC4A10, SLC4A8, SLC5A7, SLC6A1, SLC6A2, SLC6A3, SLC6A4, SLC6A6, SLC8A1, SLC8A2, SLC8A3, SLC9A5, SLITRK2, SMN1, SMN2, SMOX, SNAP25, SNCA, SNCB, SNCG,
SOD1, SORBS2, SPAST, SPATA7, SPG11, SPOCK1, SPTBN1, SPTBN4, SPTBN5, SRCIN1, SRGAP2, SSNA1, SSTR1, SSTR2, SSTR3, SSTR4, SSTR5, STAT1, STAU1, STAU2, STMN1, STMN2, STMN3, STMN4, STMND1,
STRC, STRN, STRN3, STRN4, STX1A, STX3, STX4, SV2A, SYAP1, SYNDIG1, SYNJ1, SYNPO, SYP, SYT1, SYT12, SYT2, SYT4, SYT5, SYT7, SYT8, TANC2, TAOK2, TBC1D24, TBCC, TENM1,
TENM2, TENM3, TENM4, TGFB2, TH, THY1, TMC1, TMC2, TMEM108, TMEM185A, TMEM222, TMEM266, TMIGD1, TOPORS, TOR1A, TPH1, TPH2, TPRG1L, TPRN, TRAK1, TRAK2, TRAPPC4, TRIM46, TRIM9, TRPV4,
TSC22D4, TSGA10IP, TSPEAR, TUBB3, TULP1, TWF2, UBB, UCMA, UHMK1, UNC13A, UNC13B, UNC13C, UNC5A, UNC5C, UNC80, USH1C, USH1G, USH2A, USP50, USP8, USP9X, VAMP2, VAMP7, VIM, VSTM5,
VTI1A, WDR19, WFS1, WHRN, ZC3H14, ZDHHC12, ZFYVE27, ZNF385A, ZNF804A, ZPR1, ZWINT
